Disease: Psychological Trauma
Species: Homo sapiens
Database: DisGeNET, all sources
UMLS: C3203533
Class: Mental or Behavioral Dysfunction

Score below 0.1, mostly text-mined (8):
ADCYAP1R1, APOE, ERCC8, COMT, CSH1, CSH2, HSPA9, GAL
